# brucellosis

Organism: Xenopus laevis
Source: Alliance of Genome Resources disease annotations
Evidence codes: IEA electronic annotation

A primary bacterial infectious disease that is caused by the bacteria of the genus Brucella, when humans come in contact with contaminated animals or animal products or ingestion of infected food products. The disease has symptom fever, has symptom sweat, has symptom headache, has symptom back pain, has symptom physical weakness, has symptom joint pain and has symptom fatigue.

Associated genes (4):
- cxcl8a.L (C-X-C motif chemokine ligand 8a gene 1 L homeolog): implicated via orthology, IEA based on CXCL8 (Hsa)
- cxcl8a.S (C-X-C motif chemokine ligand 8a gene 1 S homeolog): implicated via orthology, IEA based on CXCL8 (Hsa)
- ifng.L (interferon gamma L homeolog): marker via orthology, IEA based on IFNG (Hsa)
- ifng.S (interferon gamma S homeolog): marker via orthology, IEA based on IFNG (Hsa)

Identifier: DOID:11077
Synonyms: brucelloses; Cyprus fever; Cyprus fevers; Malta fever; Maltese fever; pulmonary brucelloses
Parent terms: is a primary bacterial infectious disease; is a Gram-Negative Bacterial Infections
